Organism: Homo sapiens
Source: Enrichr library Jensen TISSUES (part 2 of 6)
Set type: genes or proteins expressed in a tissue or cell type
Resource: http://tissues.jensenlab.org/

Genes, continued:
NRIP3, LPCAT4, INTS7, SPATA13, GYPA, SLC6A15, GNB1, CKS2, VN1R1, TCP1, ZNF146, DNTT, MAP4, CCDC175, ATP12A, NUDT2, NCAPH, GIPC3, HNMT, PCSK1N, SH2D1B, CDIPT, ATXN7L3, RAD51AP1, SORT1,
FP15737, PAPPA2, STC2, SEC14L3, RGL2, PRR32, KRT18, CLCA1, PEX2, SMN2, LMF2, GRIK1, OSBPL10, MTCL1, INKA1, KCNQ1, ZNF174, H2BC7, FCRLA, MAN1A2, DENND1C, RAP1GDS1, CLIC5, ADM2, LRRC39,
CCN5, NEO1, CLIP1, RETNLB, CASP5, GPR22, NUDC, PON1, ADGRL2, PLET1, RHAG, PDZD2, NGLY1, YWHAB, PLEKHM2, CD96, ZNF430, BRDT, CHST12, SEMA3G, ZIC3, CTR9, AMN1, CNKSR3, XPR1,
RNF150, UGGT1, TAF4, C1QTNF6, CRHR2, TGFB1I1, STON1, CNIH1, CITED2, SHISA4, PTPRB, NSUN5, PIGF, PRDM16, PRUNE2, MC4R, FTH1, HSD17B2, EMSY, NDUFA1, E7ENT1, SEMG2, MIF4GD, TESC, PTGES3L-AARSD1,
MYCBP, RPN1, FYTTD1, IFI30, FOXP4, COMMD3, ETAA1, DOCK4, MPST, TAMALIN, ANKIB1, KAT8, PHF2, HIF1A, CARM1, DCUN1D3, FRG2B, SYBU, PHEX, EML5, URI1, ZBTB33, LAD1, LGALSL, ZNF600,
KY, FAM120A2P, MAGED2, RGS3, PIGC, RNF157, NLGN2, OSGIN1, UGT8, WFDC10B, NKX2-3, SAXO6, CCDC51, PPP1R1C, C6orf118, PTPRK, JPT2, Q9P1D0, WHAMM, AL583828, BAK1, SEMA4D, KIF9, PLA2R1, SPDEF,
GABRG3, CENPI, TCAIM, ENTPD7, FSTL5, USP17L2, NTHL1, GSTM2, NLRC5, DAAM1, MBD3L2, TMEM234, TIMM22, CFAP45, CAPN13, NR2F2, PGR, ALOX12, IL12RB1, FOLR1, PTPRH, CCDC154, CHTF8, GUSB, MRPL53,
KIAA0319, ZNF780B, MNDA, PAQR6, FAU, PGAP1, CETN2, ELL3, LRTM2, ZG16, CMTR2, AGFG2, FA2H, GHITM, GPATCH2L, ADAM33, IL1RAP, DPH6, GJA1, USP2, CTTNBP2, ANGEL1, ENOSF1, RBM18, Q86VG9,
ATP4A, ZNF148, TUT7, CCL1, RPL22, SNTA1, HTR3B, AZGP1, ZNF318, PLEKHA4, OR9K2, MBIP, BANF1, TSEN34, DOCK9, ATP6V0C, EPHB2, LY9, FAM219A, PKD2L2, HDAC3, TERB1, FIMP1, AL592170, CCP110,
TBL2, B1AJR3, ZNF787, CHST15, CARD11, ENTPD3, NCF2, ABCE1, TFF3, EMP3, NPM2, TRIM45, CCDC178, SIX6, SOX12, IDH2, STIM2, LMO3, ANKRD34C, SAXO5, ZFP41, LIN9, MTR, PRMT7, PCOTH,
CCDC39, RASGRP3, TAOK3, TBC1D7, EEF2KMT, EEF1A1, IMMP2L, BRI3, SLC26A6, MED14, ATP5ME, ST7L, SUPT3H, RETREG1, SIK2, METRNL, HOXC5, TRIM61, TIGD5, IMP4, TTLL9, CEBPE, ARHGAP1, CYP4V2, PTDSS1,
BIN1, DDT, LANCL2, NBPF3, DCTN4, CYP4Z1, CXCL10, MRPL20, RBM4B, CHAC1, CENPN, PENK, CA7, TRIM47, HLA-DPB1, POP1, UBE2I, FEV, MGAT4A, ACOXL, FHDC1, CRNKL1, CYP26B1, PRIMPOL, ORC6,
TDP2, TMCC1, NDUFB7, ZDHHC6, SELENOS, CDC42BPG, TAP1, SNRPD2, NR1H4, RASL11B, PLXNB1, CDYL2, SVBP, TSPAN13, MET, MRE11, PPP2R5B, RNF149, ACP7, ARMCX4, RNF40, ABCC2, ZNF48, SLC25A5, SH3D19,
PTRH2, IFNE, AGA, REEP6, VPREB1, NCF1, RPL32, HBB, ZNF770, TMEM170A, MAPKAPK2, XRRA1, RAB6A, MANBA, SLC5A2, SIRPB1, FKBP7, G5E942, ZNF660, ASPN, PAPOLA, MVP, CLEC3B, LMNTD2, NT5C3A,
RCAN2, EPS8L2, ERI2, GRM4, MS4A1, SLX4, ATP13A3, MTREX, F5H2M6, UBAC2, CRISPLD2, SLITRK3, CD248, PEX16, TBX18, SPCS2, DYNC1H1, LYPLA1, RELA, ANKLE1, CISD3, NOTCH3, F10, CP, ZMYND12,
LRP3, CYP2C8, ZNF497, PALMD, OS9, UCHL1, CEP43, UGT2B15, XBP1, CYSTM1, NRF1, ATP11B, MND1, PLEKHA8, MRPS24, NCKAP1, TFCP2L1, JADE2, NAE1, ZNF331, SYT1, SLC45A1, SLC6A4, MARCHF6, DDX25,
IFNA1, SPRR4, ANKRD29, DDX39A, RGS4, MAP3K4, PIWIL2, NIPSNAP3A, PPP1R12B, GRM7, MBD2, ELOVL7, SIGIRR, HSDL2-AS1, LOC100131514, PABPC1L, ELP1, RAB12, ZNF141, PHF11, MAD2L1BP, CSRNP1, BIRC3, RTL8B, ABLIM1,
PLEKHJ1, SERPINA4, PHYKPL, IL23A, CCNJL, NAPEPLD, PRPF39, SERTAD4, ZNF485, TSPAN32, UMPS, CHD9, CREBL2, CEACAM1, MRM1, SYNC, NTRK3, NAP1L4, CHRNB3, GPRASP2, SLPI, STAMBP, BEND4, CNBD2, PPID,
GLMP, ACVR1, STX8, TALDO1, INMT, BAZ1A, TCIRG1, CCNA2, FAM110C, LRRIQ1, SLFN12, DTYMK, CAV3, GMPPB, PGM5, B3GNT4, TBP, PHLDB1, MYO1G, SKA2, HMOX1, PLCB1, KIF22, EIF2AK3, SLC25A53,
ZCCHC14, NOL7, DRC8, NDUFS1, CXCL5, RIOK3, PPP6R3, DNAJB12, ALG3, PBX3, ARHGAP20, MEGF8, KLK6, ARMC3, HNF1A, ABHD18, MPDZ, NDST2, CFB, GUCY1A2, ZRSR2P1, SOS2, ITGB6, MTIF2, ECPAS,
IFT122, FBXL22, TPP1, CRADD, MKKS, HMMR, CEACAM6, ATG16L2, MTMR1, UQCRH, DDX49, BMAL1, BRD2, PXDN, JAGN1, DBT, SENP1, FOXO1, HTR1E, BICD1, TEX264, SMG6, HVCN1, CTRC, TERF2,
NUP62CL, PET100, UNC80, POLD3, IFITM2, KRABD1, VNN1, SOX8, PLS3, PKD1L1-AS1, OR13D1, GSG1, ZC4H2, RHOB, IRF2BP2, ZNG1A, G2E3, PLXDC1, EFCAB8, H1-4, C4orf33, SP3, DNAJC18, ZNF267, KDM7A,
NID2, BCAP29, LAG3, CLXN, MYADM, MAMDC4, DLGAP1, FNDC4, SOS1, EFNB3, RPL30, SLTM, PDCL, BSG, PRR15L, HENMT1, MIR1915HG, FBXL9P, DLGAP5, IRF8, IFT46, TGIF2LY, GGTLC1, ITIH6, GLS2,
MACROH2A2, HIGD1B, SH3RF3, KDR, LOC101060440, SUSD5, ARHGDIB, PLEKHB2, RNASEH2C, F2RL1, ZNF697, PSPH, LRRN3, NDST4, EFNA4, DAB1, SLC66A2, BAG1, PRKCQ, MT-ATP6, SIGLEC15, HSPB2, GPR25, RAG2, CFHR1,
HDAC11, CYP1B1, DAW1, DSC1, GDPD2, DNAJC8, ATP6V1E1, OR10G7, PCP4, ANKRD61, MAGEB17, ZNF582, GDAP1, MRPL41, ACOT6, UBTD2, MMP11, SIGLEC8, LAMA2, PIGH, SLC43A1, TMEM254, EHF, F2, FLI1,
TIGD1L2, HAAO, ACADSB, CERK, THAP5, NCAPG2, MAPK10, SRPRB, MGAT1, UPF3A, NFRKB, H2BC17, C1orf185, GNPAT, PHYHIP, TMEM184A, DNMT3B, CCDC124, AADAT, S100PBP, ARPC3, CD52, CERT1, PIGV, FABP5,
CEL, TMEM106B, PRR23E, LRRIQ4, CCS, RAB11FIP2, NAALADL2, ASCC1, NLRP7, MS4A4E, NUCB2, SEC23A, PHACTR1, FAM234A, MAP7D3, ZNF626, CIAO3, EDNRA, LY6H, GSTT2, CIZ1, CDC45, FXYD6, AVPR1B, KCNA6,
ALCAM, ZNF467, NRDE2, PKIA, KLK5, ANKS6, REPIN1, VIL1, KANSL2, RNF207, CES2, B7WPI5, TIGD1, SMAD7, GSTA4, TNFSF8, SLC28A3, PYCR2, SOCS6, PRIM1, UNC13C, C9J1J8, IFT140, POLR2J3, PFDN1,
TIGIT, TSC22D4, ATP5F1A, WFDC3, CCDC73, RNF115, LRRC17, TOMM34, ERMAP, BCAR1, PPIA, C15orf32, CA12, CCT5, CLEC2D, SHH, ZNF384, EARS2, ADRA2C, PSMA5, TSPAN3, LMO7DN, HDDC3, INTS12, GFOD2,
TMEM63C, HNRNPK, KISS1R, BRD1, APLP1, PFDN2, CTPS2, RPL27, NUDT9, GALP, TLCD3A, ZBTB20, RHOBTB1, DOCK7, FEM1C, RPL39L, CLDN7, BEST3, U2AF2, TNFAIP1, SLC43A3, CASP7, CDH23, PIK3CA, ANKZF1,
DDX21, VMAC, SIRPB2, EFCAB5, KIFC1, IRGQ, C20orf202, GABBR2, CEBPZ, PTK2B, RAB35, ADCK1, C16orf96, TXNDC12, COBL, NMRAL1, LELP1, EXOSC10, ANKH, TSPY10, MRPL46, CGB8, HACD3, PSAT1, DCDC2,
DLG3, ST3GAL6, NUP155, TIGD2, TMEM63A, MYO18B, CAPS2, TMF1, PPM1N, PEX11A, TPCN2, ABI1, LRRC2, PXDC1, MEGF9, CCNO, CD2, THAP1, YARS1, CDS2, TM4SF1, PDX1, TRMT10C, LACTB, DNALI1,
TRPC7, MOXD1, CFAP299, CD1D, NWD1, ATRN, PAIP2B, LRCH1, RTP4, MMP26, CRIP2, FMR1, AS3MT, LRRC55, CPA4, CALHM2, PHKB, SNX5, CYBA, TINAG, DIAPH2, SLC25A25, ST6GALNAC6, DAPL1, PLK4,
NXF5, TELO2, HSPA13, UNC45A, TAF1B, SOST, LOXL2, PAICS, NEU3, FUOM, MRPL34, ZNF766, METTL25, C2orf69, MAST3, LDLRAD2, EGFL6, ISG20L2, SNRPB2, NHEJ1, RHPN1, FAM124A, ADGRF3, PZP, LAMTOR3,
PUM1, NRM, RPS6KB2, POLR3K, SLC26A4, SF3B6, SYT7, DPP6, FAM180A, DIRAS2, B3GALT2, LCN12, SLC38A10, DYRK2, TRIM62, PTPN23, ZNF606, OR5T3, CREBZF, ARHGEF10L, ANKS1B, KCNG2, NAT10, DDX27, ADGRL1,
SUN1, S100A7A, RAB34, KLHDC3, GBF1, KRTAP15-1, HMGCL, PRKCH, TRPM1, ZNHIT1, CNIH4, ARHGAP4, BAIAP2, BLTP3B, RNASEL, APOA1, RALB, UTP14A, ZNF433, NKX1-1, SLC25A33, SGMS1, AGAP1, SPAG1, RASSF6,
UBE2D1, PIAS3, TCF4, TRIM11, EMCN, GSK3A, SKIDA1, ULK3, ZNF709, TSPAN6, SIK1, PKD1, SORBS1, PRR25, NEK3, GAGE12I, SLFN12L, AP4B1, WFDC2, SLC9A4, POLR1F, PLAC9, NT5C1A, EMD, ARHGAP15,
WDR90, PTPN2, PRPF38B, TRIR, UGGT2, SIRPA, OTUD1, TMEM45A, GPBP1L1, BBS10, P2RX1, FUS, CHRFAM7A, C1orf159, LINC01560, TBX4, ERLIN2, TANK, FETUB, ASB10, CYB5R2, LHFPL3, DPY30, NUP88, C6orf52,
HDAC7, TMEM41B, ADAMTS9, MT-ND5, XTBD1, RASAL3, TMEM242, TMEM176A, CYTH1, ZNF586, THBD, ECSIT, AFF4, CCL11, B4GALNT2, GPATCH2, L3MBTL4, TMEM163, LSM6, JAZF1, RSPH10B2, IPO4, GPRC5C, ZNF740, HAL,
SLCO6A1, PRAME, PHOSPHO1, ARC, TMEM62, RPH3AL, XKR4, H2AC14, IPO9, UNC5C, COL6A2, ENPP6, C1orf174, COL1A2, TREML2, GIMAP5, CHMP3, FBXO32, SLC25A22, KBTBD6, PBK, DESI2, TMEM132E-DT, PTPDC1, TRAPPC8,
GAS2L3, PEX13, MFAP1, ZNF451, ISLR, ZNF558, ARL6IP4, RNFT1, ZMYND19, MAMLD1, TRUB1, HAT1, TEAD2, PLEKHG1, ZNF197, TRAM1L1, TTC39A, PCMT1, SATB1, ZNHIT2, ZNF30, LTBP2, PCSK5, CMPK1, PCBP3,
ZNF347, PRPF4, CACNA1H, OSBPL11, C5AR2, NENF, SLX9, APOBEC2, ARHGEF4, CATSPER2, TTK, ASTL, HGS, RAB39B, ECHS1, MICU2, USP35, TDRD10, ARFRP1, PDE4B, SUZ12, HAND2, MRPL43, NCOA1, ROR2,
KASH5, DYNLRB2, DNPH1, TSR2, CENPC, TRMT61A, ABCB1, CACTIN, FAM168B, ADIG, OAS2, KRABD2, PIGB, PYURF, MTERF1, FADS1, BMPR1B, BATF2, SLF2, UBE2C, SLC9C2, SUPT16H, CD99L2, IL4R, HERPUD1,
ATAD3A, MAB21L2, IQGAP2, PDIA3, PDHA2, TGFBR2, LDLRAP1, LAMP5, UPK3BL2, KCNQ5, TMEM106C, ZIM3, HIRIP3, NIN, TMEM132B, TREH, TNFRSF10D, H2BC14, METTL3, ZNF214, BTBD17, PSMA3, ANKRD17, PADI4, METTL23,
EID2B, SH3BGRL, CHTF18, BSPH1, RAVER2, NPHS1, ZFYVE19, COLGALT1, PI3, HPS6, LRRC42, CWF19L2, KCTD6, FARP2, SLITRK4, DYNLL2, CTDSPL, GDI2, CABYR, LMBR1, CPPED1, CT47A2, APOBEC1, SLC25A12, LINC02902,
WIPF3, CABP7, CDK14, GABRA2, PEMT, SOWAHB, JAM3, BCLAF1, SLC2A4RG, SCAND3, FAAP24, NDUFAF2, SWI5, SULT1A2, CALM3, RASGEF1B, SURF2, TMEM150C, FEM1B, PPRC1, SLC12A8, RP1, HOXB8, ETV1, CTSS,
TXNL4A, ATF4, H1-3, KRT38, VPS4B, MRC2, SIGLEC11, ZNF410, OTULINL, GPR18, NCOA7, KIAA1958, PCIF1, LCOR, RPS26, ANKRD30A, PRM2, MLH1, NEK2, ALS2CL, PGBD4, E9PE83, CCNT2, ZNF506, CEMP1,
ARL11, ZNF212, AK3, F5H898, PRRG1, EIF2D, TBC1D3F, GTF2IRD2, SPATA33, CBY2, HOXC11, TOX4, OR8D1, POM121C, RFNG, B3GALT1, CDH10, PHYHD1, SPDYC, MME, GCFC2, GPKOW, PLOD3, PCGF3, RSPH4A,
SYP, ABCG2, RBM10, FAM209A, ALDH7A1, L1CAM, PAGE4, DENR, RAB6C, UROD, PPP2CA, GXYLT1, SERTAD3, JOSD2, TMEM129, MDGA2, RAB41, BRF2, C9orf78, CD300A, ARHGEF11, PRKG2, GDNF, LCMT1, GTPBP10,
PIK3C3, LAMA5, ACTB, NUDT16L1, ACTL9, FAM110D, ZNF552, CASP6, H4C7, MAP1S, ZFYVE9, ZSWIM9, DUSP22, LYL1, KCNA5, TBL3, ATL2, PLCXD3, DERL3, NOPCHAP1, PARP2, ARMCX6, LAP3, MRPL38, HOXC4,
C11orf58, PEPD, PDE2A, NPEPL1, ZFAT, TBC1D9, NR2C2, CT47B1, ZBTB44, CHMP4C, CR2, REG1B, ERN1, UGP2, ZNF672, TLK2, MRPS21, HAUS3, RNF141, HNRNPAB, KIR2DL2, CCND1, TBCA, WWP2, BPNT2,
ABI3, ZNF266, TAMM41, GAPVD1, SMURF1, RASEF, MBD3L1, CX3CL1, SSX2B, DGAT1, MDN1, MARCHF7, TBC1D3C, FAM135B, SDHC, GPR27, PNMA8A, NAMPTP1, KLHL2, AMZ1, KCTD1, SCIMP, IRF9, CPSF4L, KDELR3,
RUFY1, ZNF678, TNN, RO60, HSBP1L1, TBC1D19, NFIB, KDM4E, SYNCRIP, ARHGAP23, DLEC1, MRPL15, NKIRAS2, GARRE1, FHL3, NDEL1, IL12A, ILKAP, KCNE4, TMEFF2, USP24, MBD3L3, RIPOR3, SNAP23, SLC9A6,
CFAP161, OR1B1, ZFP28, ERBIN, GATA4, MRPL17, AMT, AGMO, ASMTL, RPSA2, VXN, ZNF589, GNA12, RMDN1, DAZ3, PLPP4, PSMD3, SARM1, ALDH1L2, CYP24A1, OSBPL8, MAPKAP1, H3-3B, C4BPB, LSM7,
CHMP2B, CMTR1, HEATR9, USP28, WBP11, SESN2, ASB5, PGGHG, NODAL, C11ORF48, HCLS1, ENPP5, BMX, PROCA1, USF1, SMG7, ZNF547, B4GALT1, MAP4K5, MT1H, ATF7IP2, GNL3, Q6ZP70, CHST2, APOA4,
TPT1, SPCS3, PLEC, SPHKAP, OLA1, GAS1, SWT1, GABRE, IL4I1, SHROOM2, CCDC152, MGME1, TCHP, PSMB5, GPX8, CDH15, RMI1, CCDC144NL, CLEC7A, SERPINC1, ZNF579, SLFN11, CANT1, LOC100996643, TESPA1,
C1D, ZNF562, ENHO, MXRA8, SCNN1G, PITRM1, EIF2B3, ZNF835, AK7, ZDHHC24, OCSTAMP, ILK, MARCHF3, ZRANB1, CRTC3, DHRS2, TMPRSS6, ZFTRAF1, PGCKA1, TNS4, LTV1, YBX3, STK16, ATP6V1B2, TOP2A,
LGALS9B, CAGE1, RAE1, KCNQ2, PTCHD1, RDH10, RPRML, TAAR1, PEX5L, PRR4, RIPPLY1, WNK2, SLC23A1, PMAIP1, SPATC1L, ILRUN, ZG16B, CFP, LIMA1, CCL17, CTDSP1, MOK, ZNF333, RSL1D1, OSGIN2,
ZNF408, IFT54, TANGO2, IGSF1, WAC, PQBP1, SCLT1, PSTPIP1, LCE5A, CHCHD7, ZNF630, STAC3, STX11, MTMR9, OTUB1, RALGPS1, ZNF700, SLC38A11, KCTD15, TEC, RRH, TMOD3, LHFPL1, SAMD9L, CORO1C,
RTN4IP1, GPR65, ZNF567, ERCC1, FAM107A, MED4, RNF187, LDAF1, IL9R, CDKN1A, PRORP, SARS2, FKBP10, IFT57, DDA1, UBL4A, CORO2B, PLEKHS1, PLXNB3, EVI5L, TADA1, SCYL2, AHSA1, PIGK, FAM219B,
SF3B3, PCYOX1L, SLC35F6, NAA60, ADCK5, MAP1LC3A, LMO4, TTC39C, PRMT5, PUM3, TSPEAR, KCNC2, TUBGCP3, IL2RG, F2R, FABP1, RFC4, CDT1, KMT5A, TMOD4, TSHZ1, TAOK2, FABP7, PTPN1, KCND1,
BPTF, CCR1, GIPR, OR1E1, URM1, RASAL2, ZNF207, ABHD15, P2RX4, B3GAT3, ERBB2, VEZF1, FAP, ACOD1, SSB, ZNF593, HIGD2B, PRKCD, CCDC43, FAM221A, GJD2, KREMEN1, PSMA1, NDUFV2, KLK14,
CPTP, FAM27C, HEY2, ZNF641, FBXO44, SLC67A1, LGALS3, REP15, ALDH1A3, PGD, EML3, TMEM123, TSPAN4, CCNG1, NXPH1, AP3B1, PTPN14, PAPLN, HNF4A, SLC68A1, ADAM22, Q86VG7, PKMYT1, MAIP1, ATP8B1,
H2BC15, SLURP1, TMEM208, SCGB2B2, GAS8-AS1, EIF3D, RAB7A, CCL4L1, CPB1, LRRTM2, SCUBE1, DFFB, QSER1, DCUN1D5, TM7SF2, AGRN, ZFY, DBNDD2, LTA4H, CWC22, ERICH6B, HDAC8, TBC1D22B, NRN1L, TSPAN2,
LCNL1, PPIL2, CCDC180, RAB11FIP1, TBX10, PPIAL4G, CENPU, PRR7, TMUB1, ZNF69, FPR3, SYTL2, PKDCC, CAND1, CHRM5, ASIC3, INPP5A, EIF1AY, ST8SIA4, ALKBH8, DGCR8, EPHA6, RRAD, ZNF420, RASIP1,
SSTR1, BTF3, CGNL1, PKD2L1, ASB12, KMT2C, DEFB113, ST13, GIT1, RSL24D1, CBR3, TINAGL1, PTS, FMO3, MPC1, HS3ST3B1, GPLD1, OR4A47, RAB8B, BARX2, TLR8, CRYBB2, PPP4C, ACOT13, RPL12,
RPS6, TRIM21, MBD3L4, ZNF784, HLA-DRB1, CD55, PHPT1, B4DNW2, RPL31, NOVA1, NUTM2A, HLA-E, LCE3E, LDHB, CDRT4, ZNF92, PABPC1, F8WDT6, PCDHB10, DUSP19, ZNF449, CCDC158, IZUMO4, POMZP3, ALDH1A1,
ZNF891, PNPLA6, N4BP1, SLC49A3, ACLY, PGA3, NBPF15, COMMD10, METTL5, ANKRD10, DEFB108B, MAGEA10, POTEH, CDC7, RCOR1, LOC285095, GPR84, PALB2, BACH2, ZNF696, ZBBX, PPCDC, CD200R1, PARM1, QRICH2,
MED22, BEGAIN, MATK, KAZALD1, ID4, HSD11B2, KRT9, CYB5R1, MOB3B, SNRNP35, UBQLN1, AMOTL2, CBFA2T3, DPH7, RABIF, SPIN1, ST8SIA5, BANP, TRUB2, SLC25A26, HADHB, FBXO36, GPC6, LY86, ITPRIP,
SLC47A1, ADK, AHCYL2, DAPK3, UBA2, MTERF3, SPATA6, C11orf21, CPQ, ANKRD7, SNX31, DLX3, SNX7, PRDM15, ATP6V0A1, DCTN3, MESD, IL1RAPL2, RPL23A, YPEL1, PRPF31, DHRS11, HRH4, LURAP1L, GNB2,
CDC42SE2, CLPP, FGD5, HABP4, NIPAL1, EZH2, OR2A4, MAGOH, COG7, OR10Q1, DPY19L3, CREBRF, BACH1, PMPCA, CTSK, PDE12, SERINC1, MICALL2, MCOLN3, AK8, FIBCD1, C1QTNF3, TARS3, SETD4, DTNB,
TMEM140, RELB, GOLM1, KHSRP, PRSS37, HECTD2, SRPK1, SARNP, OPALIN, QPRT, SHC3, GPR158, COL4A1, CMC2, PUS1, APPBP2, SEPTIN6, NPIPA1, KANK3, IL17RB, FANCL, PDZK1, SNHG16, GZMA, VDAC1,
GBP5, SLC60A1, REEP2, PIP5K1A, LAGE3, PTMA, TAF3, THOC1, HMCES, HOMER2, IKZF1, SALL2, KTN1-AS1, PAGE3, KPNA1, TBXT, CAMK4, BORCS6, NAT2, SH2B3, MRPS27, MCM5, OTUD5, PAK1IP1, FLNC,
TEK, TMEM252, RAB1B, MEPE, IGFALS, NUAK1, JUP, CCDC126, RPP38, PSME1, LRRC58, GDF3, TNIK, KIF5B, HBA2, SLC45A4, FAM47E, FOXD4L6, MMP10, MSANTD2, TPTE2, BTN2A2, ZNF443, CGAS, SLC25A10,
GPN2, ZSCAN18, ACTN1, MAPK12, CDK13, AKR1C3, SYF2, DRAM1, CHST7, SPATA9, HSPE1, TCFL5, IL32, OSBPL7, CALHM4, RNF139, SETDB2, APOH, CLDN1, CTNNAL1, PSMD4, CRP, SLFN14, MNMIP1, CCDC18,
ARFGEF2, DOCK2, RFC5, IL1R2, PPP5C, HEATR6, WNT2B, LILRB5, KAT7, MRTFA, COX15, DIP2C, EBF1, PRRT4, FMO5, GCA, BCO2, YIPF5, ARHGEF35, MAL, UMOD, STYX, PSMD2, ZPBP2, HBEGF,
RUFY4, SYNPO, LTN1, BICDL1, IRX3, B4GALT4, VIPAS39, SLC38A9, LCE1D, POC1A, LPAR3, TMLHE, INHA, CLDN18, DRGX, NR2C2AP, BHMT, CLDN19, YTHDF1, MOGS, TMEM114, ACKR2, PAG1, SLC25A1, TMOD2,
AKAP5, RASSF5, KIF4A, RASL11A, SACK1B, GCN1, LYPLAL1, C15orf61, HPSE, RHOBTB3, ZYG11B, PRRC2B, GCNT4, HOATZ, CCDC38, NDUFB6, QPCTL, RACK1, CELSR1, PTPRQ, NACC2, DEFA5, IMPA1, NFATC3, GAS2L1,
DIS3, ZBTB10, POLR3F, KCNAB3, DRAXIN, KLF11, ERI1, NDST1, ATP7B, RIIAD1, MANEAL, CBFA2T2, ACSM4, ZBTB11, PHF8, CASP3, CLASRP, ZW10, THUMPD1, G5E958, GARS1, TFB2M, C3orf52, UBR3, C17orf78,
SMIM23, ARHGDIA, OASL, NOD2, EML2, DNAJC10, ZNF157, ZNF503, UBE2L3, NOG, PDCL3, SSX4, VARS2, RC3H2, CYP27A1, FRMPD4, GNMT, ASPH, OGFOD2, TMED2, FAM186A, LIPT2, THOC5, HEYL, USP36,
MCTP1, CLEC4D, ZNF320, KPNB1, FSIP1, PRMT9, RNF215, SORBS3, MRPS9, CCNK, GSR, OLFM3, TSLIG3A, EXOSC2, DDX1, PRKAG2, AGPAT1, EDA, MBLAC2, TMED9, FREM2, PCDHB6, GSDME, CREG1, EN2,
CAPG, GJA5, BIN3, HAGHL, SCLY, HEBP1, POLR2G, C1QA, DPH2, ZBTB35, H2AZ1, DBP, ATMIN, ZNF292, SLC16A4, STAT6, C11orf86, GK5, BAHCC1, MGAT3, GGNBP2, PPIE, KCNH3, GJB3, MAPK3,
CHADL, TNFRSF8, RETREG2, CMKLR2, POGLUT2, SRARP, LEUTX, ALG12, RIT1, USP31, PROX1, INO80E, SLC26A9, ACTR6, MICAL2, DRC12, ZNF213, SGSM1, MINAR2, CMTM3, ZNF550, ISYNA1, ISL1, ZSCAN21, CDKL3,
CASP9, C8orf58, SEC62, MOAP1, DDIT4, TTN, C9JYP6, EYA2, KIF1B, KLHL8, MARK2, L2HGDH, ELAVL2, CDK18, ATL3, SENP8, CLN6, MICAL1, NUDCD2, CDK2, DNA2, ATP2B2, PHF20L1, CTAGE4, GIPC1,
ZNF135, SLC25A27, CST2, LBR, DYNC2I1, IRS2, DIO2, FGF4, KCNJ2, SP1, UPF2, GATA5, PBXIP1, EIF1AX, UCN3, GOLGA6L1, C11orf52, Q6ZRK0, LOC100506302, ANKRD44, PELI3, OSR2, RNF26, RABGAP1L, RGCC,
ME2, H3C15, TMED3, PAQR4, CDHR2, SIX4, KCTD5, SH2B2, PPA2, SMARCAL1, SPAG5, TENT2, E2F4, SNF8, ADCY7, ZDHHC20, EIF4EBP2, SREBF1, FZD3, RPE, ADH7, PLCXD2, SUGCT, KLF4, PLCD3,
ATIC, KDM6B, UBXN2A, SPATA25, NCKIPSD, RALGAPA1, PHF12, TSPY2, AIP, MAS1, HP1BP3, GLG1, H2BC9, S100A1, TPD52L3, GGPS1, ZC3H13, TYMS, CRAMP1, STAU1, MON1B, CFAP141, ROMO1, ABCF3, F13B,
RAB23, ZNF43, UFL1, GPR137, HEXB, GPSM1, DPEP2, SEMA6B, ARL14, DENND3, SMG9, FHL5, HTR5A, RSRC2, MBTPS2, NOBOX, VCPIP1, WDR5B, ARL10, MXRA7, GLIPR1L2, PMS1, NDUFA11, FCHSD2, SPMIP4,
ARRDC1, AP3M2, COX7A2, FAM117A, TIA1, KCNH1, BBS9, NAA25, GDF15, ABCC8, MYOCD, AKAP7, SEMA4C, TMCC2, DNTTIP1, PEX1, ZFP3, LAS1L, CARD10, WWC3, HROB, MEGF10, TMEM101, WDCP, RBM12B-AS1,
NBPF14, SHROOM3, PIBF1, ACKR1, ARAF, ALDOA, ACSS3, OTUD7A, LUC7L, PIR, STK10, PPP2R5E, B4DUG6, RPL36, SLC35E1, AGBL3, KLF12, C16orf78, MOGAT2, IP6K3, TMEM94, JCAD, ARL8B, SLC9B2, GBX1,
NUP107, POLR1E, CHD2, SLC22A17, DVL3, DEPDC1B, FIG4, SPHK2, TAFA1, METRN, MOB4, INPP5F, SPIC, ANXA5, ZNF777, CCR2, PRKAR1A, BNIP3L, FBLN5, EFCAB6, TPRKB, CRIPAK, PGRMC1, RASGEF1A, NCEH1,
NYNRIN, TAPBP, ACE, BBS2, CCDC137, TFIP11, NR1I3, NUP58, DEPP1, ATOX1, KIF27, TMEM102, KRTAP19-5, CLDN8, MAEL, CSE1L, CIAO2A, SLC25A11, COL14A1, LRRC49, ZNF18, UFSP2, ELAVL4, PDGFB, RAB9B,
SLC5A6, LRRC14, RECK, UBR5, SPEF2, COX14, FOCAD, CNTD1, ZNF180, TRIM33, EIF1, CPA3, LINC03042, BAG2, SYT2, HYCC2, CDK5RAP3, ALMS1, SH2D3A, KCNK10, SNRK, SIAH1, C1QL3, PRR14, PKP3,
TMEM220, STIM1, CPEB1, KHNYN, LRRC52, PSMD11, TRPM8, LOC100288336, PIDD1, DCAF5, ZNF354B, EVI2B, CENPT, PKP4, NFIA, MAP7D2, NUP98, TEX2, CRACDL, DNAJC30, DCHS2, FAM120B, HMX2, CUX1, HMG20B,
C9orf85, CLCN6, PELI1, KLF7, DNTTIP2, RTL4, LAPTM4A, TFEB, CELF4, MRGBP, PHB1, TMEM61, DARS1, CATSPERZ, NR2F6, HNRNPH2, GZF1, KLHL33, ZNF444, NR2C1, COPB1, KARS1, GPNMB, LGI1, DAO,
TMEM230, NRBP2, MICU3, HSPB6, DMXL2, CARD6, CAMSAP1, WDR86, SUV39H2, KXD1, RECQL5, SHLD2, STRC, ZCRB1, TMEM74B, KIAA1549L, RPLP2, TIMM23B, PBRM1, NBR1, B3GALNT2, COMMD2, CIMIP4, ELAPOR1, AGR2,
MYBPC2, DAZ4, SAA2, FARP1, NUSAP1, UBE2A, LAMB3, SULT1C3, UCKL1, USP11, GNA15, PSMA2, SLC7A1, STKLD1, COL1A1, WFIKKN2, B3GALT5-AS1, NANOS1, RDH11, BNIPL, ADRA1A, ANAPC2, SPN, ESRP1, PSMF1,
LRRC1, INO80C, DRAP1, KNTC1, PCTP, INSYN2B, SNCB, CDCA8, GLYCTK, B1B108, RAD23B, GLYATL3, HRNR, TUBB2A, MCMBP, CCDC25, SLC71A3P, IL2, EIF2AK4, ZNF768, KIAA1549, PIK3IP1, UBOX5, HSPA1A, PRDM12,
IMPDH2, REC114, TCF20, SPTBN1, IL16, SLC30A6, IRX6, POU2AF1, TSNAXIP1, AMY2B, PLEK, BNIP3, IL7R, CYBRD1, SLC26A3, RPP25L, AZI2, XKR6, GPR50, ECHDC2, ELOC, BGLAP, CCZ1B, TMEM92, CHCHD5,
COX6A2, LEPROT, POU2AF2, ZNF383, SETD5, TBCEL, SMAD6, SNX11, FAT1, FAM3C, RBMS1, NFS1, ARRDC4, MDFI, NCDN, MLKL, PDHB, OR51E1, POGLUT1, A2A3Q1, MRPL42, SNRPN, TOPBP1, SENP5, DYM,
KRT81, GZMM, DKFZP666M039, RFC2, ROPN1, TXNL1, DIRAS1, GATD3, FIGN, TUBAL3, OLFML3, LINC02907, GJB1, FOXQ1, LRRC57, ZNHIT3, INTS5, MARK3, QSOX2, PSMB4, ITPRIPL1, DNAH8, MYPOP, OGDH, RBPJ,
PPP6R1, DPYSL5, PSD, DGCR6, CAPRIN1, PRDM7, ME1, KRT23, PLSCR5, EXOSC5, OTUD4, GLB1L, KRT10-AS1, XPO1, NME5, CFAP92, MRPL3, ZNF525, SARAF, NUP205, TMEM9, AGT, EXO1, CELSR3, MYRF,
PNPLA4, MT-ND3, PRR18, NPAS1, RND3, POLQ, ZNF250, ITGA2B, SPDYE4, PTPRF, TCEAL3, PPIC, B8ZZS3, PAX5, REX1BD, SLC2A2, SLC37A1, ROBO3, ANXA11, ELOVL5, MAP2K2, PLEKHG7, MED24, APOL1, SFMBT2,
BABAM1, HSBP1, KIF11, STT3B, KCNE3, TMEM169, BCKDK, ZC3H7A, NPY5R, EFNB2, FAM162A, HMGA2, RMND1, KPNA4, FBXW11, BRPF3, CIRSR, RPS12, RPGRIP1, C1QTNF12, ARMC8, BSN, TYMP, SLC15A4, RUNX1T1,
SHARPIN, KMT2E, PLEKHN1, IQGAP1, DOCK5, RING1, TP53I3, ARHGAP17, UFC1, GTF2B, AGAP2, TMEM115, PTGES2, CEP41, NCK2, MGMT, LRRC31, GNRH1, TAF4B, TTBK2, DEFB131A, SH3GL2, TMEM147, ZRANB2, RIN2,
QRFP, TOR3A, UTP25, ATOSB, MPP7, CAMSAP3, C8orf76, MPND, SLC5A10, COX6A1, LIMK1, MAP3K10, DUXB, NXPE3, HSD3B7, PARP15, LRRFIP1, CPNE1, DGUOK, RCBTB2, RSAD1, RREB1, ZNF714, TMEM141, CPT1B,
SAMD4A, NFKBIB, SSBP1, CLTC, OR2M4, ZNF644, SASS6, GDI1, PARD6A, TRA2A, CASP10, NDUFAF4, PRKAR2B, TSR3, HSD17B6, POLR3A, TBC1D16, COL2A1, TBC1D1, ARRDC1-AS1, PBX1, GNAI1, MIS18A, ILF3, PRELP,
SFTPC, USP39, SMN1, FAM53C, ACTR8, MTUS1, SYNGR4, TOPORS, PEG10, DCDC1, SPECC1L, TINF2, CT45A1, REC8, KLHL29, EPHB6, ETS2, BRSK1, TLR9, KIAA1143, SLC6A14, SCN3B, NDUFB1, RFTN1, ZNF765

Gene set: Stomach
